GO term: base-excision repair
Species: Escherichia coli K-12
Database: Gene Ontology annotations
Description: In base excision repair, an altered base is removed by a DNA glycosylase enzyme, followed by excision of the resulting sugar phosphate. The small gap left in the DNA helix is filled in by the sequential action of DNA polymerase and DNA ligase.
Identifier: GO:0006284
Synonyms: BER
Parent terms: is a DNA repair
Child terms with annotated genes: base-excision repair, AP site formation (5)
Aspect: biological process
Evidence codes: IBA biological aspect of ancestor; IDA direct assay; IEA electronic annotation; IMP mutant phenotype; TAS traceable author statement

Genes annotated directly (10):
- alkA (DNA-3-methyladenine glycosylase 2): acts upstream of or within, IDA PMID:7982966 | involved in, IEA
- lhr (ATP-dependent helicase Lhr): acts upstream of or within, IMP PMID:37452011
- mutM (DNA-formamidopyrimidine glycosylase): acts upstream of or within, IMP PMID:21601577; IDA PMID:3319582 | involved in, IEA; IBA
- mutY (adenine DNA glycosylase): involved in, IEA; IBA
- nei (endonuclease VIII): acts upstream of or within, IDA PMID:17002303; IDA PMID:8110759 | involved in, IEA; IBA
- nfo (endonuclease IV): involved in, TAS PMID:10946230; IBA
- nth (endonuclease III): involved in, IEA
- polA (DNA polymerase I): acts upstream of or within, IDA PMID:23630273
- tag (3-methyl-adenine DNA glycosylase I, constitutive): involved in, IEA
- ung (uracil-DNA glycosylase): involved in, IEA

Further genes annotated to more specific terms (1):
mug
